Organism: Drosophila melanogaster
Source: FlyBase phenotype annotations (phenotypic class, or the anatomical structure affected)

Genes whose perturbation gives this phenotype (4):
- bin (biniou): bin<R22> (embryonic stage 17) PMID:35390292; bin<I1> (embryonic stage 17) PMID:35390292
- Pc (Polycomb): Pc<15> (somatic clone, spermatogenesis) PMID:28698559
- sli (slit): sli<2> (embryonic stage 17) PMID:35390292
- tup (tailup): tup<ex4> (embryonic stage 17) PMID:35390292

Further genes annotated to more specific terms (75):
Adar, ALiX, alphaTub67C, Apc, Apc2, asl, ball, bam, beta-Spec, bgcn, CadN, Cep97, chinmo, cnn, Cp110, CtBP, Delta, dom, dpp, E(Pc), eIF3d1, eIF4A, eIF4E1, esg, fog,
Fs, gig, gish, hid, His2Av, hop, jus, Kdm5, Klp10A, Lasp, Mad, magu, Med, Mgtor, mth, mys, N, Nop60B, OdsH, osk, p115, pelo, Phf7, pie, piwi,
Pten, put, Ras85D, Rexo5, Rok, Rtel1, Sas-4, sax, scny, Ser, shg, shv, SMC2, Socs36E, sqh, Stat92E, stet, Strip, Tctp, tkv, Tsc1, vas, zfh1, zip, zpg

Phenotype: germinal proliferation center
Structure formed by the male germline stem cells, cyst progenitor cells and the hub around which they are clustered and to which they are attached. It is located at the apical (blind) end of the testis.
Identifier: FBbt:00005259
Parent terms: is a multi-tissue structure; is a male-specific anatomical entity; part of testis
Child terms with annotated genes: male germline stem cell (51); cyst progenitor cell (24); germinal proliferation center hub (21)
